dilated cardiomyopathy 1KK
Homo sapiens, GenCC gene-disease validity submissions

Identifier: MONDO:0014100

Genes (1):
- MYPN (myopalladin): limited (autosomal dominant, ClinGen) PMID:11309420 PMID:12482578; limited (autosomal dominant, Labcorp Genetics (formerly Invitae)) PMID:10886477 PMID:18006477
